Disease: neurodevelopmental disorder with spastic paraplegia and microcephaly
Species: Xenopus laevis
Database: Alliance of Genome Resources disease annotations
Description: An amino acid metabolic disorder characterized delayed psychomotor development with delayed walking, moderately to severely impaired intellectual development, and poor or absent speech that has material basis in homozygous or compound heterozygous mutation in the GPT2 gene on chromosome 16q11.2. Postnatal microcephaly and spastic paraplegia are also common.
Identifier: DOID:0070542
Synonyms: autosomal recessive mental retardation 49; glutamate pyruvate transaminase 2 deficiency; GPT2 deficiency; GPT2-RELATED CONDITION; GPT2-RELATED NEURODEVELOPMENTAL DISORDER; MRT49
Parent terms: is a autosomal recessive intellectual developmental disorder; is a amino acid metabolic disorder
Evidence codes: IEA electronic annotation

Associated genes (2):
- gpt2.L (glutamic-pyruvate transaminase (alanine aminotransferase) 2 L homeolog): implicated via orthology, IEA based on GPT2 (Hsa)
- gpt2.S (glutamic-pyruvate transaminase (alanine aminotransferase) 2 S homeolog): implicated via orthology, IEA based on GPT2 (Hsa)
